Organism: Mus musculus
Source: Alliance of Genome Resources disease annotations
Evidence codes: IEA electronic annotation

Associated genes (1):
- Gdf5 (growth differentiation factor 5): implicated via orthology, IEA based on GDF5 (Hsa)

Disease: multiple synostoses syndrome 2
A multiple synostoses syndrome that is characterized by progressive joint fusions of the fingers, wrists, ankles, and cervical spine; characteristic facies, including a broad hemicylindrical nose; and progressive conductive hearing loss and that has material basis in heterozygous mutation in the GDF5 gene on chromosome 20q11.
Identifier: DOID:0081318
Synonyms: SYNS2
Parent terms: is a multiple synostoses syndrome
